# cell cycle arrest (GO:0007050)

Organism: Drosophila melanogaster
Source: FlyEnrichr library GO Biological Process GeneRIF
Set type: genes linked to the term through PubMed papers that mention both

Genes (14):
- Mcm10 (Minichromosome maintenance 10)
- Mps1 (Monopolar spindle 1)
- Pp1-87B (Protein phosphatase 1 at 87B)
- Kdm4A (Lysine demethylase 4A)
- cg (combgap)
- Su(var)205 (Suppressor of variegation 205)
- mei-41 (meiotic 41)
- Shmt (Serine hydroxymethyl transferase)
- so (sine oculis)
- eya (eyes absent)
- Snp (Snipper)
- p115 (p115)
- p53 (p53)
- Cdk1 (Cyclin-dependent kinase 1)
